Organism: Homo sapiens
Source: RegNetwork

Targets (13):
HRAS HOXB9 SMAD9 PRMT1 SMAD1 KLK3 HOXC8 CCND1 PRKCA PICK1 SPHK1 CNOT8 CNOT7

Regulator: BTG2 (BTG anti-proliferation factor 2)
